Organism: Xenopus tropicalis
Source: Alliance of Genome Resources disease annotations
Evidence codes: IEA electronic annotation

Associated genes (1):
- cisd2 (CDGSH iron sulfur domain 2): implicated via orthology, IEA based on CISD2 (Hsa)

Disease: Wolfram syndrome 2
An autosomal recessive neurodegenerative disorder characterized by diabetes mellitus, high frequency sensorineural hearing loss, optic atrophy or neuropathy, and defective platelet aggregation resulting in peptic ulcer bleeding. It has material basis in autosomal recessive inheritance of homozygous or compound heterozygous mutation in the CISD2 gene on chromosome 4q24.
Identifier: DOID:0110630
Synonyms: CISD2-RELATED CONDITION; WFS2
Parent terms: is a autosomal recessive disease; is a sensorineural hearing loss; is a Wolfram syndrome; is a mitochondrial metabolism disease; is a Premature Aging
